# punctate palmoplantar keratoderma type I

Organism: Rattus norvegicus
Source: Alliance of Genome Resources disease annotations
Evidence codes: IEA electronic annotation

A punctate palmoplantar keratoderma that is characterized by multiple hyperkeratotic centrally indented papules that develop in early adolescence or later and are irregularly distributed on the palms and soles.

Associated genes (1):
- Aagab (alpha- and gamma-adaptin binding protein): implicated via orthology, IEA based on AAGAB (Hsa)

Identifier: DOID:0080214
Synonyms: Buschke Fischer Brauer syndrome; keratodermia palmoplantaris papulosa, Buschke-Fischer-Brauer type; keratosis palmoplantaris papulosa; KPPP1; PPKP1; PPKP1A
Parent terms: is a punctate palmoplantar keratoderma
